Organism: Homo sapiens
Source: CellMarker 2.0
Tissue: Bone marrow
Condition: Multiple myeloma

Marker genes (5):
- FRZB (frizzled related protein): experiment (PMID 35145077)
- EDNRB (endothelin receptor type B): experiment (PMID 35145077)
- DKK1 (dickkopf Wnt signaling pathway inhibitor 1): experiment (PMID 35145077)
- IFI27 (interferon alpha inducible protein 27): experiment (PMID 35145077)
- IL6R (interleukin 6 receptor): experiment (PMID 35145077)

Cell type: Malignant plasma cell, Bone marrow, Multiple myeloma
Papers: Deciphering spatial genomic heterogeneity at a single cell resolution in multiple myeloma. Nature communications 2022 (PMID 35145077)
